GO term: proteasome regulatory particle
Species: Homo sapiens
Database: Gene Ontology annotations
Description: A multisubunit complex, which caps one or both ends of the proteasome core complex. This complex recognizes and unfolds ubiquitinated proteins, and translocates them to the proteasome core complex.
Identifier: GO:0005838
Synonyms: PA700-dependent proteasome activator
Parent terms: is a protein-containing complex; part of proteasome accessory complex
Child terms with annotated genes: proteasome regulatory particle, base subcomplex (12); proteasome regulatory particle, lid subcomplex (10)
Aspect: cellular component
Evidence codes: IEA electronic annotation; NAS non-traceable author statement; TAS traceable author statement

Genes annotated directly (7):
- PSMD1 (proteasome 26S subunit, non-ATPase 1): part of, TAS PMID:8816993
- PSMD12 (proteasome 26S subunit, non-ATPase 12): part of, TAS PMID:9426256; IEA
- PSMD13 (proteasome 26S subunit, non-ATPase 13): part of, TAS PMID:9714768; IEA
- PSMD2 (proteasome 26S subunit ubiquitin receptor, non-ATPase 2): part of, TAS PMID:8774743; IEA
- PSMD7 (proteasome 26S subunit, non-ATPase 7): part of, TAS PMID:7755639; IEA
- PSMD8 (proteasome 26S subunit, non-ATPase 8): part of, TAS PMID:7621825; IEA
- PSMD9 (proteasome 26S subunit, non-ATPase 9): part of, NAS PMID:9653651

Genes annotated directly: part of, IEA (4):
- PSMC5 (proteasome 26S subunit, ATPase 5)
- PSMD11 (proteasome 26S subunit, non-ATPase 11)
- PSMD3 (proteasome 26S subunit, non-ATPase 3)
- PSMC1 (proteasome 26S subunit, ATPase 1)

Further genes annotated to more specific terms (11):
- PSMC2 (proteasome 26S subunit, ATPase 2)
- PSMD5 (proteasome 26S subunit, non-ATPase 5)
- PSMD14 (proteasome 26S subunit, non-ATPase 14)
- SEM1 (SEM1 26S proteasome subunit)
- PSMD10 (proteasome 26S subunit, non-ATPase 10)
- PSMC6 (proteasome 26S subunit, ATPase 6)
- PSMD4 (proteasome 26S subunit ubiquitin receptor, non-ATPase 4)
- ADRM1 (ADRM1 26S proteasome ubiquitin receptor)
- PSMC4 (proteasome 26S subunit, ATPase 4)
- PSMD6 (proteasome 26S subunit, non-ATPase 6)
- PSMC3 (proteasome 26S subunit, ATPase 3)
